Hermansky-Pudlak syndrome due to BLOC-3 deficiency
Homo sapiens, Orphanet rare diseases and associated genes

A form of Hermansky-Pudlak syndrome characterized by oculocutaneous albinism, bleeding diathesis and pulmonary fibrosis or granulomatous colitis, but without neutropenia. Hermansky-Pudlak syndrome due to BLOC-3 deficiency has a severe prognosis and includes two genetic etiologies (HPS1 and HPS4).

Identifier: ORPHA:231500
Parent terms: is a Hermansky-Pudlak syndrome; is a Secondary interstitial lung disease specific to childhood associated with a metabolic disease

Associated genes (2):
- HPS1 (HPS1 biogenesis of lysosomal organelles complex 3 subunit 1): disease-causing germline mutation(s)
- HPS4 (HPS4 biogenesis of lysosomal organelles complex 3 subunit 2): disease-causing germline mutation(s)
